Organism: Homo sapiens
Source: Harmonizome dataset HMDB Metabolites of Enzymes
Set type: metabolite
Association: protein-metabolite associations by manual literature curation
Measurement: association by literature curation

Genes (40):
B3GALT5, B3GNT5, B4GALNT1, CD1A, CD1B, CD1C, CD1D, CD1E, CPTP, GBA2, GBGT1, GLTP, GLTPD2, GM2A, GPAA1, LBP, NPC2, PIGA, PIGB, PIGC, PIGF, PIGG, PIGH, PIGK, PIGL,
PIGM, PIGN, PIGO, PIGP, PIGQ, PIGS, PIGT, PIGU, PIGV, PIGW, PIGX, PIGY, PIGZ, PLEKHA8, PLEKHA8P1

Gene list: Ganglioside GD3 (d18:1/24:1(15Z))
Link: http://www.hmdb.ca/metabolites/HMDB04917
